Organism: Homo sapiens
Source: ChEA3 tissue library, cervix
Content: genes co-expressed with the factor in samples of this tissue

Co-expressed genes (300):
SAMD1 HSPBP1 ELK1 DNAAF5 ZNF653 FKBP8 EMD SF3A2 SGTA MEN1 POLR2E UBQLN4 RAVER1 ZNF768 NFKBIL1 BTBD2 CHERP CDC34 PRR14 ZNF865 ZNF358 CARM1 B4GALT2 RNF208 GIT1
GARIN5A TMUB1 FARSA SAMD10 PPP6R1 MED25 FBRSL1 U2AF2 SH2B2 EEF2 SPINDOC NR1H2 MRPL28 PEMT CDC37 SETD1A ZNF784 PCGF2 TEAD4 DDX54 SRM DOHH CCDC86 TAF6 SCAF1
RAB40C PYCR1 MAP1S THAP4 PRKCSH GNMT RPL18 IMPDH1 NACC1 ABCD1 ALDOA CPTP NOC4L LRP5 WIZ TSC22D4 RTL8A NR2F6 FBXL16 POLD2 PTBP1 VEGFB AC112497.1 BBLN PRKAR1B
AGPAT2 ZNF837 FLOT2 C1QL1 ZNF579 MBD6 CCDC124 NSMF ZYX ZNRF2P1 NCLN RNF44 PTOV1 PIERCE1 PPME1 RAB11B RNF187 SLC19A1 AGAP3 ZNF524 HMG20B MGAT4B LHX2 MESP1 WBP1LP2
LY6K BORCS8-MEF2B DVL1 PTPN23 MAP3K10 EIF3G PRDX2 HOXC10 AC068134.10 RNF40 HYAL3 WIPI2 UBL7 PAGR1 RP11-5A19.5 SLC25A6 UBL4A POMGNT2 PRMT1 TMCC2 MPG RASGEF1C ZNF787 PPP4C FCHO1
EEFSEC RPS5 HSD17B1P1 EIF3B ATXN2L RUVBL2 CTDNEP1 CDR2L GYS1 GDI1 NT5DC2 INTS15 CRIP1 MCRIP2P1 COPE RAD23A CSNK1G2 CYBA MISP R3HDM4 CAPNS1 CRTC2 NOL3 SYDE1 SERPINF2
SNRNP70 NPRL3 KIAA2013 TCEA2 CSPG5 ARAF GATA2 THOP1 PPP1R14B MATK SMARCA4 PGLS BCKDK UBTF BCAT2 MSLNL ITPKA CCDC102A BAG6 SOX12 OTUD5 RPL8 ENDOG GORASP1 PPDPF
SCAMP3 TAB1 KHSRP LRRC61 PFN1 DDA1 PLP2 NUP62 ZNF672 POLD1 AGPAT1 MAPKAPK3 SAC3D1 PRDX5 ZNF628 RRP9 UBE2M MIF PLIN3 SLX9 PRR12 ECE2 TTC9B PHETA1 DMTN
ZDHHC9 PRPF19 ARRDC2 SIX2 ZMIZ2 RBM42 TTLL12 WDR18 SSTR5 BABAM1 PARD6A MRPL4 PPAN-P2RY11 SLC25A39 GDF1 CTRL NOB1 PACSIN3 UBAP2L ATP5MF-PTCD1 FURIN CIZ1 PANX2 RPL29 PRKCG
YIPF2 PIGT SLC2A4RG FBXL14 TFE3 CAMSAP3 FHL3 ELF4 CYP2W1 TMEM109 RP13-128O4.3 FOXF2 AKT1S1 ZIC2 CNOT3 RPL28 MAP2K7 FSCN1 REPIN1 ZNF777 ANKRD24 C17orf100 B4GALT3 LHPP RRAS
ATN1 MRPL12 PGAP6 PMF1 IP6K1 DAP JOSD2 ARF1 MEF2D NOC2L SH3GL1 ORAI1 PREB UBE2S DAZAP1 PLD3 KCNQ4 TUFM STX10 ZBTB12 EFNA3 TMEM259 RBM10 NDUFB7 RARA
ANO8 CDK16 PIP5K1C METTL26 FAM222A PLPPR2 MEF2B MADCAM1 USF2 SSBP4 IRAK1 EVPLL PEX14 TUBG1 ZNF282 NELFB RELA C19orf73 RPS2 MLST8 SRMS ZNF580 THAP11 SPACDR INO80E

Transcription factor: TCF3 (transcription factor 3)
